Organism: Escherichia coli K-12
Source: Gene Ontology annotations
Aspect: molecular function
Evidence codes: IDA direct assay; IEA electronic annotation

Genes annotated directly (2):
- cof (HMP-PP phosphatase): enables, IDA PMID:15292217
- nudJ (phosphatase NudJ): enables, IDA PMID:16766526; IEA

Further genes annotated to more specific terms (2):
nudG, mutT

GO term: nucleoside diphosphate phosphatase activity
Catalysis of the reaction: a nucleoside diphosphate + H2O = a nucleoside monophosphate + phosphate.
Identifier: GO:0017110
Synonyms: nucleoside diphosphatase activity; nucleoside-diphosphatase activity
Parent terms: is a pyrophosphatase activity
Child terms with annotated genes: 8-oxo-dGDP phosphatase activity (2); 8-oxo-GDP phosphatase activity (2)
